ERC1 (Homo sapiens): relations recorded in MSigDB transcription factor motif sets

ERC1 has its expression controlled by ATF1; ATF2; ATF6; CEBPA; CREB1; E4F1; EBF2; LEF1; MAF; MAZ; SP1; SREBF1; STAT1; STAT2; TCF3.